Disease: congenital myasthenic syndrome 6
Species: Danio rerio
Database: Alliance of Genome Resources disease annotations
Description: A congenital myasthenic syndrome characterized by autosomal recessive inheritance of a presynaptic defect resulting in onset of muscle weakeness in infancy or early childhood and a tendency to have sudden apneic episodes that has material basis in homozygous or compound heterozygous mutation in the CHAT gene on chromosome 10q.
Identifier: DOID:0110671
Synonyms: CHAT-related condition; CMS1A2; CMS6; CMSEA; CMS Ia2; congenital myasthenic syndrome 6, presynaptic
Parent terms: is a autosomal recessive disease; is a congenital myasthenic syndrome; is a myasthenia gravis; is a Apnea
Evidence codes: IEA electronic annotation

Associated genes (2):
- chatb (choline O-acetyltransferase b): implicated via orthology, IEA based on CHAT (Hsa); IEA based on CHAT (Hsa), Chat (Mmu)
- chata (choline O-acetyltransferase a): implicated via orthology, IEA based on CHAT (Hsa); IEA based on CHAT (Hsa), Chat (Mmu)
